Organism: Homo sapiens
Source: Alliance of Genome Resources disease annotations
Evidence codes: IAGP association of genotype and phenotype; IEA electronic annotation

Associated genes (7):
- COL17A1 (collagen type XVII alpha 1 chain): implicated, IAGP; IAGP PMID:7550320 | implicated via orthology, IEA based on Col17a1 (Mmu)
- ITGA3 (integrin subunit alpha 3): implicated, IAGP
- ITGA6 (integrin subunit alpha 6): implicated, IAGP PMID:9185503
- ITGB4 (integrin subunit beta 4): implicated, IAGP
- LAMA3 (laminin subunit alpha 3): implicated via orthology, IEA based on Lama3 (Mmu) | implicated, IAGP PMID:8586427; IAGP
- LAMB3 (laminin subunit beta 3): implicated, IAGP; IAGP PMID:7698759
- LAMC2 (laminin subunit gamma 2): implicated, IAGP PMID:8012393; IAGP

Disease: junctional epidermolysis bullosa
An epidermolysis bullosa that is characterized by recurrent blistering located in the lamina lucida of the basement membrane secondary to minor trauma, which can cause limited wounds, dehydration, electrolyte abnormalities, severe infection, among other issues, and has material basis in mutation in genes related to laminin 332, which strengthens the skin.
Identifier: DOID:3209
Synonyms: congenital junctional epidermolysis bullosa; epidermolysis bullosa junctionalis; epidermolysis bullosa progressiva; Herlitz's disease; Herlitz disease
Parent terms: is a epidermolysis bullosa
Child terms with annotated genes: junctional epidermolysis bullosa with pyloric atresia (2); junctional epidermolysis bullosa Herlitz type (3); junctional epidermolysis bullosa non-Herlitz type (5)
